Gene set: endoribonuclease activity (GO:0004521)
Species: Caenorhabditis elegans
Database: WormEnrichr library GO Molecular Function AutoRIF
Set type: genes linked to the term through PubMed papers that mention both

Genes (34):
ain-1, ain-2, alg-1, alg-2, cgh-1, cog-1, daf-16, daf-2, dcs-1, eef-1A.2, ergo-1, fbf-1, gfl-1, hbl-1, henn-1, hrde-1, let-60, lin-14, lin-28, lin-46, lit-1, mes-4, mom-4, nhl-2, pash-1,
pup-2, rde-1, rde-4, rde-8, rrf-1, sdn-1, sqst-1, wrm-1, xrn-1
